Gene set: PMC8873609-mmc3.xlsx-Up-regulated In tumor-HABP2
Species: Homo sapiens
Database: Enrichr library Rummagene signatures
Study: PMC8873609
Set type: gene sets mined from supplementary tables of open-access papers
Resource: https://rummagene.com/

Labelled up (919):
ABCA12, ABCA13, ABCA4, ABCC3, ACBD7, ACHE, ACSBG1, ACTL6B, ACY3, ADAMTS14, ADGB, ADGRA1, ADGRF1, ADH7, ADM2, ADRB3, AGBL2, AGBL4, AGR2, AGR3, AKAP14, AKR1D1, ALDH3A1, ALDH3B2, ALKAL1,
ALPK2, AMBP, ANKDD1B, ANKFN1, ANKK1, ANKRD22, ANKRD34B, ANKRD45, ANKRD65, ANKRD66, ANKS4B, ANKUB1, ANO9, ANXA13, AOC1, AP3B2, APOBEC4, APOH, AQP3, AQP5, AQP6, ARHGAP36, ARHGAP39, ARHGAP40, ARHGAP8,
ARHGEF16, ARHGEF19, ARMC3, ARX, ASCL1, ATP10B, ATP12A, ATP1A4, ATP6V0A4, ATP6V1C2, AXDND1, B3GALT5, B3GNT3, B3GNT6, B4GALNT3, BAAT, BARX1, BARX2, BCL11A, BCL2L15, BCO1, BDH1, BEST3, BFSP2, BHLHA15,
BICDL2, BIK, BLK, BMP3, BPIFA1, BPIFA2, BPIFB1, BPIFB2, BPIFB4, BTG4, BUB1B-PAK6, C1QL2, C2CD4A, C4BPA, C5, CA10, CA6, CABP2, CACNA1B, CACNA1I, CACNB1, CACNG6, CACNG7, CAMK2B, CAPN8,
CAPNS2, CAPSL, CASKIN1, CASR, CATSPER4, CATSPERD, CBLC, CCDC160, CCDC169, CCDC17, CCDC187, CCDC190, CCDC198, CCDC33, CCDC60, CCDC78, CCL17, CCL19, CCL2, CCL22, CCNA1, CCNO, CCR4, CCR7, CCR8,
CCSER1, CD164L2, CD19, CD207, CD24, CD79A, CDC20B, CDCA7, CDH15, CDH17, CDH26, CDH3, CDHR4, CDKN2A, CDS1, CEACAM1, CEACAM21, CEACAM5, CEACAM6, CEACAM7, CELA3A, CELA3B, CELF5, CENPM, CES5A,
CFAP100, CFAP107, CFAP119, CFAP157, CFAP20DC, CFAP221, CFAP251, CFAP263, CFAP276, CFAP299, CFAP300, CFAP43, CFAP45, CFAP46, CFAP47, CFAP52, CFAP54, CFAP57, CFAP61, CFAP65, CFAP70, CFAP73, CFAP74, CFAP77, CFAP90,
CFAP95, CFAP99, CGB1, CGB2, CGB3, CGB5, CGB7, CGB8, CHGB, CHP2, CHRNA6, CHRNB4, CHST5, CHST6, CHST9, CIBAR2, CILP2, CIT, CKMT1A, CKMT1B, CLCA2, CLCNKA, CLCNKB, CLDN1, CLDN10,
CLDN16, CLDN2, CLDN3, CLDN6, CLDN8, CLDN9, CLEC5A, CLIC6, CLPSL2, CLXN, CNGA1, CNGA3, CNGA4, CNGB1, CNR2, CNTN3, CNTN5, COL10A1, COL17A1, COL28A1, COL2A1, COL9A1, COL9A2, COMP, CP,
CPA6, CPNE4, CPNE7, CR2, CRABP1, CRACR2B, CRCT1, CRH, CRISP2, CRISP3, CRLF1, CROCC2, CRYM, CTSE, CWH43, CXCL13, CXCL14, CXCL5, CXCL6, CXCR5, CYP24A1, CYP2A13, CYP2A6, CYP2A7, CYP2B6,
CYP2F1, CYP2F2P, CYP2J2, DDX4, DEGS2, DERL3, DEUP1, DGCR6, DGCR6L, DLK1, DLL3, DLX3, DLX4, DMRT1, DMRTA2, DNAAF1, DNAAF3, DNAAF6, DNAH10, DNAH11, DNAH12, DNAH2, DNAH3, DNAH5, DNAH6,
DNAH7, DNAH9, DNAI1, DNAI2, DNAI3, DNAJB13, DNAJC22, DNAJC5G, DOC2A, DPEP1, DPP10, DPP4, DRC1, DRC5, DRC7, DRGX, DUSP9, DYDC1, DYDC2, DYNLRB2, E2F8, EDN2, EEF1A2, EFCAB12, EFHB,
EFHC2, EFNA2, EGF, EHF, ELANE, ELAPOR1, ELF3, ELF5, EMX1, EN2, ENKUR, ENTPD8, EPHA10, EPHX3, EPN3, ERICH3, ERICH5, ERN2, ESPN, ETV3L, ETV4, EYA1, F2RL1, FABP6, FADS6,
FAM216B, FAM221B, FAM227A, FAM81B, FANK1, FBXO15, FBXO16, FBXW10, FBXW10B, FCAMR, FCGBP, FCRLA, FER1L6, FERMT1, FEZF1, FGFR3, FGL1, FOXA3, FOXE1, FOXI3, FOXJ1, FOXN4, FOXP3, FRMD5, FRMPD2,
FRMPD2B, FUT2, FUT2BP, GABBR2, GAD1, GARIN1B, GAS2L2, GCKR, GCNT3, GDF15, GDNF, GFRA3, GGT5, GGT6, GIPR, GJB1, GJB2, GJB6, GLB1L2, GLB1L3, GLRA3, GMNC, GNG4, GOLGA7B, GOLM1,
GOT1L1, GPR160, GPR82, GPR87, GREB1, GRHL1, GRHL3, GRIN1, GRK1, GRM7, GSDMC, GSTA1, GSTA2, GSTA3, GSTA5, H2BC26, HCAR1, HCN4, HECW1, HGD, HHATL, HKDC1, HLA-DOB, HMGA2, HMGB3,
HNF1A, HNF4A, HNF4G, HOATZ, HOOK1, HOXC11, HOXD1, HRH4, HS3ST4, HS3ST6, HS6ST2, HS6ST3, HTR3A, HYDIN, IGF2BP1, IGFL2, IGFL3, IGFL4, IGSF9, IGSF9B, IL12B, IL13RA2, IL22RA2, IL31RA, IL36R,
INAVA, INHBB, IQANK1, ITGBL1, ITPRID1, IVL, IYD, JSRP1, KCNA1, KCNA7, KCNG4, KCNH8, KCNK1, KCNK5, KCNQ2, KCNQ3, KIAA2012, KIF12, KIF19, KIF1A, KIF26B, KISS1R, KLHDC7A, KLHDC8A, KLK1,
KLK13, KPNA7, KRT14, KRT15, KRT16, KRT17, KRT23, KRT40, KRT81, KRTAP16-1, KSR2, LAD1, LARGE2, LBX2, LCN12, LCN2, LCT, LEMD1, LGSN, LHB, LHFPL5, LHX1, LHX2, LHX5, LIPM,
LMNTD1, LMX1B, LPO, LRAT, LRIG3, LRRC26, LRRC31, LRRC43, LRRC46, LRRC74B, LRRIQ1, LTB, LUZP2, LY6D, LYPD4, MACROD2, MALL, MALRD1, MANEAL, MAP3K19, MAP7D2, MAT1A, MB, MCHR1, MCIDAS,
MEGF11, MEIG1, MEIOSIN, MEP1A, MESP1, MESP2, MFSD6L, MIOX, MIXL1, MMD2, MMP1, MMP10, MMP11, MMP12, MMP13, MMP3, MMP7, MND1, MNX1, MOBP, MOGAT2, MORN5, MPPED1, MRLN, MROH6,
MROH9, MS4A1, MS4A18, MS4A8, MSMB, MT3, MUC1, MUC16, MUC17, MUC2, MUC21, MUC3A, MUC3B, MUC4, MUC5AC, MUC5B, MYBPC2, MYBPH, MYCBPAP, MYH6, MYO3B, NCAN, NCCRP1, NECTIN4, NEK10,
NEK2, NELL1, NEXMIF, NFILZ, NGEF, NHS, NIBAN3, NKAIN1, NLRP4, NMU, NPHS1, NPPC, NPTX1, NR2E1, NRAP, NT5C1A, NT5E, NUP210L, NWD1, ODAD1, ODAD2, ODAD3, OGDHL, ONECUT1, ONECUT2,
OPRD1, OPRK1, OR1D2, OR1D4, OR1D5, OTOG, OTP, OTX1, OVOL1, P2RX3, P2RY6, PABPC1L, PADI1, PADI3, PAK6, PAX1, PAX5, PAX7, PAX9, PCDH20, PCDHB1, PCLAF, PCP4, PCSK1N, PCSK2,
PCSK4, PERM1, PGLYRP3, PGLYRP4, PHLDA2, PHOX2B, PIERCE1, PIGR, PIK3C2G, PIP, PITX1, PITX2, PKHD1, PKIB, PLA2G10, PLA2G2C, PLA2G4D, PLCH2, PLD5, PLEKHN1, PLEKHS1, PLG, PLPP2, PNMA8A, PNOC,
PODXL2, PON1, PON3, POU2AF1, PPP1R1C, PPP1R42, PROC, PRODH, PROM1, PROM2, PRR18, PRR36, PRSS1, PRSS2, PRSS22, PRSS3, PRSS3P2, PRTN3, PSAT1, PSCA, PSG1, PSG3, PSG4, PSG6, PSG7,
PSG8, PSG9, PTPRT, PYCR1, R3HDML, RAB19, RAB26, RAB27B, RAB3B, RALYL, RAP1GAP, RASAL1, RBBP8NL, RBPJL, REEP6, RET, RGMA, RHBDL1, RHBG, RHOV, RHPN1, RIBC2, RNASE2, RNASE3, ROPN1,
ROPN1B, ROS1, RPL3L, RPRML, RSPH1, RSPH10B, RSPH10B2, RSPH14, RTBDN, RTN4RL2, RUFY4, S100B, SACK1A, SACK1F, SALL1, SALL3, SALL4, SBK1, SCGB1A1, SCGB2A1, SCGB2A2, SCGB3A1, SCGB3A2, SCTR, SEC14L3,
SEC14L5, SELENOV, SERINC2, SERPINA6, SERPINB10, SERPINB11, SERPINB13, SERPINB3, SERPINB4, SERPINB5, SERPINB7, SERPIND1, SEZ6L2, SFN, SFRP4, SGPP2, SH2D6, SHISA8, SHISA9, SIAH3, SIRPB1, SIRPG, SIX1, SIX2, SIX3,
SIX4, SLC10A2, SLC12A3, SLC15A1, SLC16A7, SLC17A8, SLC22A3, SLC23A1, SLC25A48, SLC27A2, SLC28A1, SLC28A2, SLC30A3, SLC34A1, SLC35G3, SLC35G4, SLC35G5, SLC35G6, SLC44A4, SLC44A5, SLC52A1, SLC52A2, SLC5A5, SLC67A1, SLC6A18,
SLC6A3, SLC7A10, SLCO1B1, SLCO1B3, SLCO1B7, SLCO5A1, SMIM22, SMIM31, SMPDL3B, SNTN, SORCS2, SORCS3, SOX1, SOX2, SPACA3, SPAG17, SPAG6, SPATA17, SPATA18, SPATA31A1, SPATA31A3, SPATA31A5, SPATA31A6, SPATA31A7, SPATA31C1,
SPATA31C2, SPATA31E1, SPATA4, SPDEF, SPEF1, SPIB, SPIC, SPINK1, SPINK2, SPOCK3, SPP1, SPTBN2, SRCIN1, SRD5A2, SRGAP3, SRMS, SSUH2, ST6GALNAC1, STEAP3, STEAP4, STK32A, STMN2, STMND1, STOML3, STOX1,
STPG3, STRA6, SUGCT, SUN5, SUSD4, SYCE3, SYT12, SYT14, SYT16, SYT8, SYTL1, TARM1, TBC1D30, TBXT, TCL1A, TCP11, TEDC2, TEKT1, TEKT2, TEKT4, TEKT5, TERT, TEX11, TEX26, TFAP2A,
TFAP2B, TFAP2C, TFF1, TFF2, TGFBR3L, TGM3, TLCD1, TLX2, TM4SF4, TMEM132D, TMEM132E, TMEM151B, TMEM184A, TMEM212, TMEM270, TMEM278, TMEM59L, TMEM63C, TMEM92, TMPRSS11E, TMPRSS4, TMPRSS7, TNC, TNFRSF10A, TNFRSF10B,
TNFRSF10C, TNFRSF10D, TNFRSF13B, TNFRSF13C, TNFRSF18, TNFRSF9, TNFSF15, TNS4, TOX3, TP63, TP73, TRAF4, TRIM2, TRIM54, TRIM55, TRIM67, TRPM5, TRPM8, TRPV4, TRPV6, TSACC, TSPAN1, TTC23L, TTC29, TTLL2,
TTLL6, TTLL9, TTR, UBXN10, UCN3, UGT2A1, UGT2B10, UGT2B11, UGT2B15, UGT2B17, UGT2B28, UGT2B4, UGT2B7, UMODL1, UNC13C, UNC5CL, UPK2, UROC1, USH1C, UTS2R, VMP1, VPREB3, VRTN, VSIG1, VSTM2L,
VSX1, VTCN1, VWA2, VWA3B, WDR38, WDR93, WFDC2, WNK2, WNT10A, WNT4, WNT7B, XDH, XKR9, ZAN, ZBBX, ZNF474, ZNF750, ZPLD1, ZSCAN4
